Factor: FUS (FUS DNA/RNA binding protein) (part 2 of 4)
Species: Homo sapiens
Database: GTRD 20.06
Method: at least one ChIP-seq meta-cluster of the factor in the promoter, -1000 to +100 bp from the transcription start site

Bound genes, continued:
EGR2, EHBP1, EHD1, EHD2, EHD3, EHD4, EHHADH, EHMT2, EI24, EIF1, EIF1B, EIF2A, EIF2AK1, EIF2AK2, EIF2AK3-DT, EIF2AK4, EIF2B1, EIF2B3, EIF2B4, EIF2B5, EIF2D, EIF2S2, EIF3A, EIF3B, EIF3D,
EIF3G, EIF3J-DT, EIF3K, EIF3M, EIF4A1, EIF4A2, EIF4A3, EIF4B, EIF4E2, EIF4EBP1, EIF4EBP2, EIF4ENIF1, EIF4G1, EIF4G2, EIF4H, EIF5, EIF5A, EIF5A2, EIF5B, EIPR1, ELAC1, ELAC2, ELAVL1, ELF1, ELF2,
ELK4, ELL, ELMO2, ELMOD2, ELOA, ELOA-AS1, ELOB, ELOVL1, ELOVL2, ELOVL2-AS1, ELOVL5, ELOVL7, ELP2, ELP5, ELP6, EMBP1, EMC1, EMC1-AS1, EMC2, EMC3, EMC6, EMC8, EMC9, EMD, EME2,
EMILIN2, EMILIN3, EML1, EML3, EML4, EML5, EML6, EMP2, EMX1, ENAH, ENC1, ENDOD1, ENDOV, ENGASE, ENHO, ENKD1, ENKUR, ENO1, ENO1-AS1, ENO2, ENO3, ENOPH1, ENOSF1, ENPP3, ENSG00000004866,
ENSG00000063587, ENSG00000064489, ENSG00000105889, ENSG00000111671, ENSG00000111850, ENSG00000115239, ENSG00000120709, ENSG00000124224, ENSG00000124593, ENSG00000139323, ENSG00000140650, ENSG00000141858, ENSG00000145979, ENSG00000151067, ENSG00000151327, ENSG00000156273, ENSG00000158169, ENSG00000159216, ENSG00000159239, ENSG00000163602, ENSG00000164053, ENSG00000164616, ENSG00000166848, ENSG00000167774, ENSG00000169084,
ENSG00000169093, ENSG00000170919, ENSG00000171570, ENSG00000175170, ENSG00000176124, ENSG00000176700, ENSG00000176912, ENSG00000179082, ENSG00000180071, ENSG00000181222, ENSG00000181741, ENSG00000182621, ENSG00000184414, ENSG00000186301, ENSG00000188002, ENSG00000196096, ENSG00000196295, ENSG00000196605, ENSG00000196951, ENSG00000197182, ENSG00000197536, ENSG00000197912, ENSG00000198211, ENSG00000198948, ENSG00000200084,
ENSG00000203321, ENSG00000203497, ENSG00000203546, ENSG00000203709, ENSG00000203761, ENSG00000204060, ENSG00000204121, ENSG00000204685, ENSG00000204860, ENSG00000205534, ENSG00000205716, ENSG00000205794, ENSG00000206120, ENSG00000206145, ENSG00000206828, ENSG00000213160, ENSG00000213888, ENSG00000213999, ENSG00000214265, ENSG00000214330, ENSG00000214999, ENSG00000215154, ENSG00000215447, ENSG00000215464, ENSG00000215790,
ENSG00000215838, ENSG00000215878, ENSG00000216331, ENSG00000217801, ENSG00000217862, ENSG00000218617, ENSG00000220804, ENSG00000221990, ENSG00000223473, ENSG00000223478, ENSG00000223653, ENSG00000223725, ENSG00000223745, ENSG00000223799, ENSG00000223935, ENSG00000224043, ENSG00000224086, ENSG00000224157, ENSG00000224311, ENSG00000224418, ENSG00000224441, ENSG00000224505, ENSG00000224680, ENSG00000225138, ENSG00000225264,
ENSG00000225398, ENSG00000225407, ENSG00000225446, ENSG00000225511, ENSG00000225513, ENSG00000225675, ENSG00000225806, ENSG00000225850, ENSG00000225905, ENSG00000225979, ENSG00000225981, ENSG00000226200, ENSG00000226330, ENSG00000226419, ENSG00000226435, ENSG00000226580, ENSG00000226683, ENSG00000226747, ENSG00000226767, ENSG00000226803, ENSG00000226864, ENSG00000226944, ENSG00000227036, ENSG00000227110, ENSG00000227195,
ENSG00000227398, ENSG00000227492, ENSG00000227589, ENSG00000227775, ENSG00000227799, ENSG00000227946, ENSG00000227953, ENSG00000228043, ENSG00000228175, ENSG00000228201, ENSG00000228265, ENSG00000228274, ENSG00000228288, ENSG00000228323, ENSG00000228350, ENSG00000228485, ENSG00000228624, ENSG00000228791, ENSG00000228801, ENSG00000228998, ENSG00000229068, ENSG00000229388, ENSG00000229539, ENSG00000229582, ENSG00000229766,
ENSG00000229862, ENSG00000229931, ENSG00000229947, ENSG00000230021, ENSG00000230084, ENSG00000230185, ENSG00000230530, ENSG00000230555, ENSG00000230641, ENSG00000230658, ENSG00000230695, ENSG00000230832, ENSG00000230866, ENSG00000230955, ENSG00000231188, ENSG00000231294, ENSG00000231441, ENSG00000231770, ENSG00000231840, ENSG00000231856, ENSG00000232065, ENSG00000232098, ENSG00000232104, ENSG00000232480, ENSG00000232504,
ENSG00000232912, ENSG00000232994, ENSG00000233058, ENSG00000233203, ENSG00000233396, ENSG00000233483, ENSG00000233656, ENSG00000233797, ENSG00000233825, ENSG00000233937, ENSG00000234233, ENSG00000234315, ENSG00000234350, ENSG00000234494, ENSG00000234509, ENSG00000234636, ENSG00000235010, ENSG00000235151, ENSG00000235280, ENSG00000235501, ENSG00000235910, ENSG00000236021, ENSG00000236153, ENSG00000236200, ENSG00000236269,
ENSG00000236514, ENSG00000236519, ENSG00000236617, ENSG00000236816, ENSG00000237004, ENSG00000237276, ENSG00000237436, ENSG00000237753, ENSG00000237854, ENSG00000238045, ENSG00000238058, ENSG00000238123, ENSG00000238132, ENSG00000238287, ENSG00000238290, ENSG00000239523, ENSG00000239911, ENSG00000239985, ENSG00000240006, ENSG00000240063, ENSG00000240429, ENSG00000241990, ENSG00000242242, ENSG00000243024, ENSG00000243766,
ENSG00000244036, ENSG00000244300, ENSG00000244490, ENSG00000244513, ENSG00000244879, ENSG00000245059, ENSG00000245281, ENSG00000245322, ENSG00000245694, ENSG00000245750, ENSG00000245768, ENSG00000245904, ENSG00000245958, ENSG00000246323, ENSG00000246560, ENSG00000246877, ENSG00000246889, ENSG00000247317, ENSG00000247324, ENSG00000247699, ENSG00000247735, ENSG00000248015, ENSG00000248092, ENSG00000248121, ENSG00000248235,
ENSG00000248275, ENSG00000248587, ENSG00000248925, ENSG00000249085, ENSG00000249141, ENSG00000249240, ENSG00000249249, ENSG00000249494, ENSG00000249673, ENSG00000249679, ENSG00000249740, ENSG00000250222, ENSG00000250264, ENSG00000250600, ENSG00000250622, ENSG00000250644, ENSG00000251161, ENSG00000251396, ENSG00000251604, ENSG00000252139, ENSG00000252211, ENSG00000253320, ENSG00000253390, ENSG00000253552, ENSG00000253603,
ENSG00000253669, ENSG00000253695, ENSG00000253720, ENSG00000254054, ENSG00000254271, ENSG00000254333, ENSG00000254554, ENSG00000254610, ENSG00000254635, ENSG00000254678, ENSG00000254762, ENSG00000254854, ENSG00000254860, ENSG00000254973, ENSG00000255121, ENSG00000255136, ENSG00000255139, ENSG00000255182, ENSG00000255198, ENSG00000255236, ENSG00000255254, ENSG00000255432, ENSG00000255439, ENSG00000255507, ENSG00000255513,
ENSG00000255517, ENSG00000255568, ENSG00000255835, ENSG00000255872, ENSG00000255921, ENSG00000255966, ENSG00000255992, ENSG00000256100, ENSG00000256377, ENSG00000256500, ENSG00000256591, ENSG00000256594, ENSG00000256632, ENSG00000256825, ENSG00000256861, ENSG00000256950, ENSG00000257052, ENSG00000257135, ENSG00000257155, ENSG00000257252, ENSG00000257303, ENSG00000257327, ENSG00000257341, ENSG00000257433, ENSG00000257489,
ENSG00000257800, ENSG00000257839, ENSG00000258017, ENSG00000258101, ENSG00000258186, ENSG00000258285, ENSG00000258384, ENSG00000258406, ENSG00000258457, ENSG00000258539, ENSG00000258569, ENSG00000258591, ENSG00000258633, ENSG00000258653, ENSG00000258655, ENSG00000258658, ENSG00000258777, ENSG00000258881, ENSG00000258924, ENSG00000258982, ENSG00000259066, ENSG00000259132, ENSG00000259164, ENSG00000259215, ENSG00000259251,
ENSG00000259319, ENSG00000259347, ENSG00000259353, ENSG00000259424, ENSG00000259475, ENSG00000259577, ENSG00000259685, ENSG00000259738, ENSG00000259753, ENSG00000259784, ENSG00000259788, ENSG00000259827, ENSG00000259843, ENSG00000259867, ENSG00000260000, ENSG00000260018, ENSG00000260093, ENSG00000260101, ENSG00000260148, ENSG00000260213, ENSG00000260233, ENSG00000260282, ENSG00000260285, ENSG00000260342, ENSG00000260352,
ENSG00000260430, ENSG00000260475, ENSG00000260493, ENSG00000260519, ENSG00000260526, ENSG00000260537, ENSG00000260565, ENSG00000260572, ENSG00000260584, ENSG00000260657, ENSG00000260685, ENSG00000260714, ENSG00000260729, ENSG00000260735, ENSG00000260742, ENSG00000260778, ENSG00000260874, ENSG00000261029, ENSG00000261067, ENSG00000261071, ENSG00000261130, ENSG00000261147, ENSG00000261202, ENSG00000261220, ENSG00000261242,
ENSG00000261420, ENSG00000261423, ENSG00000261431, ENSG00000261459, ENSG00000261485, ENSG00000261514, ENSG00000261553, ENSG00000261575, ENSG00000261595, ENSG00000261691, ENSG00000261886, ENSG00000262099, ENSG00000262304, ENSG00000262583, ENSG00000262633, ENSG00000262660, ENSG00000262879, ENSG00000263063, ENSG00000263212, ENSG00000263293, ENSG00000263366, ENSG00000263627, ENSG00000263809, ENSG00000263884, ENSG00000263917,
ENSG00000263963, ENSG00000264070, ENSG00000264148, ENSG00000264187, ENSG00000264300, ENSG00000264443, ENSG00000264538, ENSG00000264589, ENSG00000264668, ENSG00000264920, ENSG00000265008, ENSG00000265028, ENSG00000265257, ENSG00000265888, ENSG00000265982, ENSG00000266036, ENSG00000266865, ENSG00000266929, ENSG00000266933, ENSG00000266969, ENSG00000267036, ENSG00000267059, ENSG00000267110, ENSG00000267121, ENSG00000267278,
ENSG00000267280, ENSG00000267282, ENSG00000267314, ENSG00000267322, ENSG00000267334, ENSG00000267395, ENSG00000267475, ENSG00000267477, ENSG00000267552, ENSG00000267570, ENSG00000267598, ENSG00000267629, ENSG00000267676, ENSG00000267699, ENSG00000267737, ENSG00000267740, ENSG00000267751, ENSG00000267852, ENSG00000267858, ENSG00000267905, ENSG00000268061, ENSG00000268173, ENSG00000268230, ENSG00000268364, ENSG00000268643,
ENSG00000268858, ENSG00000269038, ENSG00000269139, ENSG00000269403, ENSG00000269547, ENSG00000269859, ENSG00000269961, ENSG00000270177, ENSG00000270299, ENSG00000270344, ENSG00000270419, ENSG00000270504, ENSG00000270604, ENSG00000270607, ENSG00000270673, ENSG00000270761, ENSG00000270876, ENSG00000271040, ENSG00000271099, ENSG00000271119, ENSG00000271200, ENSG00000271335, ENSG00000271380, ENSG00000271443, ENSG00000271714,
ENSG00000271784, ENSG00000271853, ENSG00000271855, ENSG00000271888, ENSG00000271938, ENSG00000272081, ENSG00000272086, ENSG00000272104, ENSG00000272139, ENSG00000272145, ENSG00000272146, ENSG00000272162, ENSG00000272172, ENSG00000272192, ENSG00000272195, ENSG00000272205, ENSG00000272269, ENSG00000272273, ENSG00000272277, ENSG00000272384, ENSG00000272410, ENSG00000272438, ENSG00000272502, ENSG00000272523, ENSG00000272524,
ENSG00000272525, ENSG00000272556, ENSG00000272562, ENSG00000272657, ENSG00000272663, ENSG00000272677, ENSG00000272679, ENSG00000272692, ENSG00000272721, ENSG00000272741, ENSG00000272752, ENSG00000272762, ENSG00000272772, ENSG00000272822, ENSG00000272853, ENSG00000272894, ENSG00000272916, ENSG00000272931, ENSG00000272933, ENSG00000272967, ENSG00000272969, ENSG00000272980, ENSG00000273004, ENSG00000273047, ENSG00000273084,
ENSG00000273106, ENSG00000273154, ENSG00000273155, ENSG00000273184, ENSG00000273269, ENSG00000273270, ENSG00000273341, ENSG00000273345, ENSG00000273472, ENSG00000273571, ENSG00000273596, ENSG00000273674, ENSG00000273734, ENSG00000274086, ENSG00000274259, ENSG00000274269, ENSG00000274322, ENSG00000274430, ENSG00000274547, ENSG00000274605, ENSG00000274760, ENSG00000274922, ENSG00000275198, ENSG00000275559, ENSG00000275646,
ENSG00000275674, ENSG00000276087, ENSG00000276089, ENSG00000276116, ENSG00000276609, ENSG00000276784, ENSG00000276805, ENSG00000277108, ENSG00000277112, ENSG00000277142, ENSG00000277269, ENSG00000277460, ENSG00000277524, ENSG00000277602, ENSG00000277782, ENSG00000277830, ENSG00000278013, ENSG00000278144, ENSG00000278217, ENSG00000278822, ENSG00000278922, ENSG00000278952, ENSG00000278966, ENSG00000279024, ENSG00000279048,
ENSG00000279140, ENSG00000279212, ENSG00000279227, ENSG00000279259, ENSG00000279283, ENSG00000279369, ENSG00000279407, ENSG00000279446, ENSG00000279491, ENSG00000279539, ENSG00000279576, ENSG00000279609, ENSG00000279613, ENSG00000279689, ENSG00000279692, ENSG00000279742, ENSG00000279753, ENSG00000279799, ENSG00000279809, ENSG00000279840, ENSG00000279879, ENSG00000279886, ENSG00000279901, ENSG00000280040, ENSG00000280057,
ENSG00000280129, ENSG00000280186, ENSG00000280233, ENSG00000280303, ENSG00000280331, ENSG00000280417, ENSG00000280426, ENSG00000280530, ENSG00000280571, ENSG00000280717, ENSG00000280893, ENSG00000280916, ENSG00000281010, ENSG00000281311, ENSG00000281501, ENSG00000282527, ENSG00000282827, ENSG00000282840, ENSG00000282870, ENSG00000282988, ENSG00000282996, ENSG00000283143, ENSG00000283208, ENSG00000283224, ENSG00000283233,
ENSG00000283321, ENSG00000283332, ENSG00000283403, ENSG00000283411, ENSG00000283430, ENSG00000283515, ENSG00000283529, ENSG00000283563, ENSG00000283580, ENSG00000283590, ENSG00000283635, ENTPD1-AS1, ENTPD2, ENTPD3-AS1, ENTPD4, ENTPD6, ENTPD7, ENTPD8, ENTR1, ENTREP2, ENTREP3, EOGT, EP400, EP400P1, EPAS1,
EPB41, EPB41L1, EPB41L2, EPB41L4B, EPB41L5, EPC1, EPC1-AS1, EPC2, EPCAM, EPCIP-AS1, EPDR1, EPHA10, EPHA2, EPHB3, EPHB4, EPHB6, EPHX1, EPHX2, EPM2A, EPM2A-DT, EPN1, EPO, EPPK1, EPRS1, EPS15L1,
EPS8, EPS8L1, EPS8L2, ERAP1, ERBB2, ERBB3, ERBIN, ERC1, ERCC3, ERCC4, ERCC6, ERCC6L2, ERCC6L2-AS1, ERF, ERGIC1, ERGIC3, ERI1, ERI2, ERI3, ERICH1, ERICH6, ERICH6-AS1, ERLEC1, ERLIN1, ERLIN2,
ERMARD, ERMP1, ERN1, ERO1A, ERO1B, ERRFI1, ESAM, ESCO1, ESPN, ESRP2, ESS2, ESYT2, ESYT3, ETF1, ETFA, ETFDH, ETHE1, ETNK1, ETNK1-DT, ETNK2, ETS2, ETV2, ETV3, ETV4, ETV5,
ETV6, ETV7, EVI5, EVL, EVPL, EWSR1, EXD1, EXD3, EXO5, EXOC2, EXOC3, EXOC3L4, EXOC5, EXOC6B, EXOC7, EXOSC1, EXOSC3, EXOSC4, EXOSC6, EXOSC7, EXOSC8, EXT1, EXT2, EXTL2, EXTL3,
EYS, EZH1, EZH2, EZR, F12, F2R, F2RL3, F3, F8, FA2H, FAABTP, FAAH, FAAP100, FAAP20, FABP5, FABP5P3, FADS1, FADS2, FADS3, FAF1, FAF2, FAHD1, FAHD2A, FAIM, FALEC,
FAM110A, FAM111A, FAM114A1, FAM117B, FAM120A, FAM120AOS, FAM120B, FAM131A, FAM131B-AS2, FAM133B, FAM135A, FAM13A, FAM13B, FAM149B1, FAM151B, FAM151B-DT, FAM161B, FAM162A, FAM162B, FAM168A, FAM169A, FAM171A2, FAM171B, FAM174A-DT, FAM174B,
FAM174C, FAM184A, FAM187A, FAM193A, FAM199X, FAM20A, FAM20B, FAM20C, FAM216A, FAM217B, FAM219A, FAM219B, FAM21EP, FAM220A, FAM221A, FAM222A, FAM222B, FAM227B, FAM228B, FAM230J, FAM234A, FAM241A, FAM241B, FAM24B, FAM3A,
FAM3C, FAM47E, FAM47E-STBD1, FAM50B, FAM53A, FAM76A, FAM76B, FAM78A, FAM78B, FAM81A, FAM86C2P, FAM86FP, FAM86HP, FAM86JP, FAM86KP, FAM86MP, FAM91A1, FAN1, FANCA, FANCE, FANCG, FANCI, FANK1, FAR1, FAR2,
FARP1, FARP2, FARS2, FARSA, FASN, FASTK, FASTKD1, FASTKD4, FASTKD5, FAT1, FBF1, FBH1, FBL, FBLN1, FBLN7, FBRS, FBRSL1, FBXL13, FBXL14, FBXL15, FBXL16, FBXL17, FBXL18, FBXL2, FBXL20,
FBXL3, FBXL4, FBXL6, FBXL8, FBXO10, FBXO11, FBXO15, FBXO17, FBXO21, FBXO22, FBXO24, FBXO25, FBXO27, FBXO30, FBXO31, FBXO32, FBXO34, FBXO34-AS1, FBXO36, FBXO4, FBXO41, FBXO42, FBXO43, FBXO45, FBXO48,
FBXO5, FBXO6, FBXO7, FBXO9, FBXW11, FBXW2, FBXW4, FBXW5, FBXW7, FBXW8, FCGRT, FCHO1, FCHO2, FCHSD2, FCSK, FDFT1, FDXR, FECH, FEN1, FER, FER1L4, FERMT1, FERMT2, FES, FGD4,
FGD5-AS1, FGD5P1, FGD6, FGF11, FGF9, FGFR1, FGFR2, FGFR3, FGFR4, FGFRL1, FGGY, FGL1, FH, FHDC1, FHIP1B, FHIP2A, FHL2, FHL3, FIBCD1, FIBP, FICD, FIGN, FIGNL1, FILIP1L, FITM2,
FIZ1, FJX1, FKBP10, FKBP15, FKBP1A, FKBP1B, FKBP2, FKBP3, FKBP4, FKBP5, FKBP8, FKRP, FLCN, FLII, FLJ13224, FLJ30679, FLJ38576, FLOT1, FLOT2, FLVCR1, FLVCR1-DT, FLYWCH1, FLYWCH2, FMNL1, FMNL2,
FMNL3, FMR1, FMR1-AS1, FN1, FN3K, FN3KRP, FNBP1L, FNDC10, FNDC3A, FNDC3B, FNDC4, FNTA, FO704657.1, FOCAD-AS1, FOS, FOSB, FOSL2, FOXA1, FOXA2, FOXA3, FOXD3, FOXD3-AS1, FOXJ2, FOXJ3, FOXK2,
FOXM1, FOXN2, FOXN3, FOXN3-AS1, FOXO1, FOXO1B, FOXO3, FOXP1, FOXP4-AS1, FOXRED1, FOXRED2, FPGS, FRA10AC1, FRAT1, FRAT2, FRG1, FRG1-DT, FRG1BP, FRG1CP, FRG1HP, FRMD3, FRMD6, FRMD8, FRS2, FRS3,
FRY, FSAF1, FSCN1, FSD1L, FSIP2, FST, FSTL3, FTCDNL1, FTH1, FTL, FUBP3, FUCA1, FUCA2, FUNDC2, FUOM, FURIN, FUS, FUT8, FUZ, FXN, FXR2, FYN, FYTTD1, FZD1, FZD3,
FZD4-DT, FZD5, FZD6, FZD7, FZD8, FZD9, FZR1, G2E3, G3BP1, G6PC3, G6PD, GAA, GAB1, GAB2, GABARAP, GABARAPL2, GABPB1, GADD45A, GADD45B, GADD45GIP1, GAK, GALC, GALE, GALK1, GALNS,
GALNT1, GALNT10, GALNT11, GALNT16, GALNT18, GALNT2, GALNT4, GALT, GAMT, GAN, GAPDH, GAPVD1, GAREM1, GAREM2, GARNL3, GARRE1, GARS1, GART, GAS2, GAS2L1, GAS2L3, GAS5, GATA2, GATA4, GATA5,
GATA6, GATA6-AS1, GATAD2A, GATC, GATD1, GATD1-DT, GATM, GBA2, GBX1, GBX2, GCA, GCAT, GCC1, GCC2, GCC2-AS1, GCFC2, GCH1, GCHFR, GCLC, GCLM, GCN1, GCSH, GDE1, GDF5, GDF7,
GDI1, GDI2, GDNF, GDPD1, GDPD5, GDPGP1, GEMIN2, GEMIN4, GEMIN5, GEMIN6, GEMIN7, GEMIN8, GEN1, GET1, GET4, GFER, GFI1, GFOD1, GFOD2, GFPT2, GFUS, GGA1, GGA2, GGA3, GGACT,
GGCX, GGH, GGNBP2, GGT7, GID4, GID8, GINS1, GINS2, GINS3, GINS4, GIPC1, GIPC2, GIT1, GIT2, GK5, GKAP1, GLB1, GLB1L, GLCCI1, GLCE, GLDC, GLE1, GLG1, GLI2, GLI4,
GLIPR2, GLIS2, GLMN, GLOD4, GLRX2, GLRX3, GLRX5, GLT8D1, GLT8D2, GLTC1, GLTP, GLUD1, GLUL, GLYR1, GMCL1, GMDS, GMDS-DT, GMEB1, GMEB2, GMFB, GMFG, GMIP, GMNN, GMPPB, GMPR2,
GMPS, GNA11, GNA13, GNAI2, GNAS, GNAZ, GNB1, GNB1-DT, GNB1L, GNB2, GNB4, GNB5, GNE, GNG12, GNG4, GNG7, GNL1, GNL3, GNMT, GNPAT, GNPDA1, GNPNAT1, GNPTG, GOLGA1, GOLGA3,
GOLGA4, GOLGA5, GOLGA7, GOLGA8B, GOLIM4, GOLPH3, GOPC, GORASP1, GORASP2, GOSR2, GOT2, GPAA1, GPAT3, GPAT4, GPATCH2L, GPATCH8, GPBP1, GPC1, GPC1-AS1, GPC5, GPCPD1, GPD1L, GPD2, GPER1, GPHN,
GPI, GPLD1, GPN3, GPR107, GPR108, GPR137, GPR146, GPR157, GPR176, GPR176-DT, GPR180, GPR199P, GPR3, GPRC5B, GPRC5C, GPS1, GPS2, GPSM1, GPSM2, GPSM3, GPT, GPT2, GPX3, GPX4, GRB14,
GREB1, GREB1L, GREB1L-DT, GRHL1, GRHPR, GRIA2, GRIK4, GRIN1, GRIN3B, GRINA, GRK2, GRK3, GRK3-AS1, GRK4, GRK5, GRK6, GRSF1, GSAP, GSDMD, GSDME, GSE1, GSEC, GSG1L, GSK3A, GSK3B,
GSK3B-DT, GSKIP, GSN, GSPT1, GSR, GSTK1, GSTO2, GSTP1, GSTZ1, GTF2A1, GTF2A1-AS1, GTF2E2, GTF2H3, GTF2H5, GTF2I, GTF2IP12, GTF2IRD1P1, GTF3A, GTF3C2, GTF3C2-AS2, GTF3C4, GTF3C5, GTF3C6, GTPBP1, GTPBP2,
GTPBP3, GTPBP6, GTSE1-DT, GUCD1, GUK1, GUSB, GUSBP11, GUSBP2, GVQW3, GYG1, GYG2, GYS1, GZF1, H1-0, H1-10, H1-4, H2AC11, H2AC12, H2AC17, H2AC20, H2AC21, H2AC6, H2AC7, H2AC8, H2AC9P,
H2AX, H2AZ2-DT, H2BC11, H2BC12, H2BC13, H2BC15, H2BC17, H2BC20P, H2BC21, H2BC26, H2BC5, H2BC6, H2BC7, H2BC8, H3-3A, H3-3B, H3C10, H3C12, H3C4, H3C9P, H6PD, HAAO, HABP4, HACD1, HACD2,
HACE1, HACL1, HADH, HADHA, HADHB, HAGH, HAGHL, HAGLR, HAPSTR1, HARBI1, HAS3, HASPIN, HAUS2, HAUS3, HAUS4, HAUS5, HAUS5-DT, HAUS8, HBEGF, HBQ1, HBS1L, HCFC1, HCFC1R1, HCFC2, HCG18,
HDAC1, HDAC10, HDAC2, HDAC3, HDAC4, HDAC4-AS1, HDAC5, HDAC6, HDAC7, HDDC3, HDGF, HDHD2, HDHD3, HDIP1, HDLBP, HEATR5A, HEATR5A-DT, HEBP1, HEBP2, HECA, HECTD1, HECTD2, HECTD4, HECW2, HEG1,
HELZ, HELZ2, HEMK1, HEMK2, HEPH, HERC1, HERC3, HERC4, HERC5, HERC6, HERPUD1, HERPUD2, HERPUD2-AS1, HES2, HES4, HES6, HEXA, HEXA-AS1, HEXB, HEXD, HEXIM2, HEY1, HEY2, HEY2-AS1, HEYL,
HFM1, HGFAC, HGH1, HGS, HHAT, HHEX, HIBADH, HIBCH, HIC1, HIF1A, HIGD1A, HILPDA, HILPDA-AS1, HINT2, HINT3, HIP1, HIP1R, HIPK1, HIPK1-AS1, HIPK2, HIPK3, HIRA, HIRIP3, HIST1H3B, HK1,
HK2, HLA-DMA, HLCS, HLCS-AS1, HLF, HM13, HM13-AS1, HMCES, HMCN2, HMG20A, HMG20B, HMGA1, HMGB1, HMGB3P22, HMGCL, HMGN1, HMGN2, HMGXB3, HMMR, HMOX1, HMOX2, HMX3, HNF4A-AS1, HNF4G, HNRNPA0,
HNRNPA1, HNRNPA2B1, HNRNPA3, HNRNPAB, HNRNPD, HNRNPDL, HNRNPF, HNRNPH1, HNRNPH3, HNRNPK, HNRNPL, HNRNPLL, HNRNPR, HNRNPU, HNRNPUL1, HNRNPUL2, HNRNPUL2-BSCL2, HOMEZ, HOOK1, HOOK2, HOOK3, HOXA13, HOXA4, HOXA5, HOXA6,
HOXB-AS1, HOXB2, HOXC-AS1, HOXC6, HOXC9, HOXD1, HOXD3, HP1BP3, HPCA, HPCAL1, HPF1, HPN, HPRT1, HPS1, HPS3, HPS4, HPS6, HR, HRAS, HRH3, HS1BP3, HS3ST3A1, HS6ST1, HSBP1, HSBP1L1,
HSD11B1L, HSD11B2, HSD17B1-AS1, HSD17B4, HSD17B6, HSD52, HSDL1, HSDL2, HSF1, HSF2, HSF2BP, HSF4, HSP90AA1, HSP90AB1, HSPA12A, HSPA14, HSPA1L, HSPA2, HSPA2-AS1, HSPA4L, HSPA5-DT, HSPA6, HSPA8, HSPA9, HSPB1,
HSPB6, HSPB9, HSPD1, HSPE1, HSPE1-MOB4, HSPG2, HTR5A, HTR6, HTR7, HTR7P1, HTRA2, HTT, HTT-AS, HUS1, HYAL2, HYAL3, HYI, HYI-AS1, HYLS1, HYMAI, HYOU1, IAH1, IARS1, IBA57, IBA57-DT,
ICA1L, ICAM5, ICE1, ICE2, ID1, ID2, ID2-AS1, ID3, IDE, IDH1, IDH1-AS1, IDH3A, IDH3G, IDI1, IDNK, IDS, IDUA, IER2, IER5, IER5L, IFFO2, IFNAR2, IFNGR1, IFNLR1, IFRD2,
IFT122, IFT140, IFT20, IFT22, IFT25, IFT38, IFT52, IFT54, IFT74, IFT80, IGDCC3, IGF1R, IGF2, IGF2BP1, IGF2BP2, IGF2BP3, IGF2R, IGFALS, IGFBP5, IGFBP6, IGFBPL1, IGHMBP2, IGLVV-66, IGSF11, IHH,
IKBIP, IKBKG, IKZF1, IKZF2, IKZF3, IKZF5, IL10RB, IL12A-AS1, IL13RA1, IL15RA, IL17D, IL17RA, IL17RB, IL17RD, IL18R1, IL1R1, IL1RAP, IL27RA, IL4I1, IL4R, IL5, IL5RA, IL6R, IL6ST, IL6ST-DT,
ILF3, ILF3-DT, ILK, ILKAP, IMMP2L, IMMT, IMP4, IMPA2, IMPACT, IMPDH1, IMPDH2, INAFM1, INCA1, ING1, ING2, ING2-DT, ING5, INHA, INKA1, INKA2, INKA2-AS1, INO80, INO80C, INO80E, INPP1,
INPP5A, INPP5B, INPP5D, INPP5E, INPP5F, INPP5K, INPPL1, INSIG1, INSIG1-DT, INSM2, INTS1, INTS10, INTS11, INTS14, INTS15, INTS5, INTS6, INTS6-AS1, INTS8, INTU, IPO11, IPO13, IPO4, IPO5, IPO9,
IPO9-AS1, IPPK, IQANK1, IQCB1, IQCC, IQCE, IQCH, IQCH-AS1, IQCK, IQGAP2, IQSEC1, IQSEC3P3, IRAG1-AS1, IREB2, IRF1, IRF2, IRF2-DT, IRF2BP1, IRF2BP2, IRF3, IRF5, IRF7, IRGQ, IRS1, IRX3,
ISCA1, ISCU, ISG15, ISLR2, ISM1, ISM2, ISOC1, IST1, ISYNA1, ITFG1, ITFG2-AS1, ITGA2, ITGA2B, ITGA3, ITGA4, ITGA6, ITGA9-AS1, ITGAE, ITGAV, ITGB1, ITGB1-DT, ITGB1BP1, ITGB2, ITGB3, ITGB3BP
